EXOC4 (Homo sapiens): relations recorded in curated interaction databases

EXOC4 interacts with AATK (IntAct/BioGRID) [PMID 35384245]; ACBD5 (BioGRID) [PMID 34079125]; AKAP1 (BioGRID) [PMID 34079125]; ANAPC2 (BioGRID) [PMID 34079125]; ANPEP (BioGRID) [PMID 34709727]; APLNR (IntAct/BioGRID) [PMID 28514442, 33961781]; ARL1 (BioGRID) [PMID 35271311]; ATG12 (IntAct/BioGRID) [PMID 21241894]; ATG16L1 (BioGRID) [PMID 30196744, 37689310]; ATG5 (IntAct/BioGRID) [PMID 21241894]; ATP5PD (BioGRID) [PMID 24981860]; BECN1 (IntAct/BioGRID) [PMID 21241894]; BIRC6 (IntAct/HPRD) [PMID 18329369]; BORCS6 (BioGRID) [PMID 34079125]; BSG (IntAct/BioGRID) [PMID 26186194, 28514442, 33961781]; C9orf78 (BioGRID) [PMID 35241646]; CAPZA1 (BioGRID) [PMID 35831314]; CAPZB (BioGRID) [PMID 35271311]; CAV1 (BioGRID) [PMID 34079125]; CCHCR1 (IntAct/BioGRID) [PMID 32296183]; CCNF (BioGRID) [PMID 36114006]; CDC34 (BioGRID) [PMID 29564676]; CDC5L (IntAct/BioGRID) [PMID 20467437]; CEP128 (IntAct/BioGRID) [PMID 26638075]; CEP43 (IntAct/BioGRID) [PMID 26638075].
EXOC4 interacts with CEP44 (IntAct/BioGRID) [PMID 26638075]; CEP63 (IntAct/BioGRID) [PMID 17043677, 31413325]; CFTR (IntAct/BioGRID) [PMID 26618866, 31324722, 36012204]; CLIP1 (BioGRID) [PMID 34079125]; CLUAP1 (BioGRID) [PMID 29615496]; CMKLR1 (BioGRID) [PMID 33961781]; CNTRL (IntAct/BioGRID) [PMID 26638075]; CNTROB (IntAct/BioGRID) [PMID 26638075]; COMTD1 (BioGRID) [PMID 33961781]; CTNNA3 (IntAct) [PMID 32296183]; CUL4A (BioGRID) [PMID 32235678]; CXCR4 (BioGRID) [PMID 33961781]; CYLD (BioGRID) [PMID 31067453]; DCTN2 (BioGRID) [PMID 34079125]; DDRGK1 (BioGRID) [PMID 32807901]; DISC1 (IntAct/BioGRID) [PMID 17043677, 31413325]; DLG1 (IntAct) [PMID 24550280]; DLG3 (BioGRID/HPRD) [PMID 12738960]; DLG4 (BioGRID) [PMID 12675619, 12738960]; DLGAP4 (HPRD) [PMID 12675619]; DNAJA1 (BioGRID) [PMID 33957083]; DNAJA2 (BioGRID) [PMID 33957083]; DPP4 (BioGRID) [PMID 34709727]; DTNBP1 (IntAct/BioGRID) [PMID 17043677, 26186194, 28514442, 33961781]; DYNLT1 (BioGRID) [PMID 26638075].
EXOC4 interacts with EBAG9 (BioGRID) [PMID 34079125]; EGFR (IntAct/BioGRID) [PMID 23956138, 25594178]; EGLN3 (BioGRID) [PMID 26972000]; EIPR1 (IntAct/BioGRID) [PMID 27173435]; ESR2 (BioGRID) [PMID 29509190]; EXOC1 (IntAct/DIP/BioGRID/HPRD) [PMID 9655500, 14525976, 17043677, 19885391, 19889837, 26344197 and 5 more]; EXOC2 (IntAct/BioGRID/HPRD) [PMID 9655500, 14525976, 21241894, 22939629, 26344197, 27173435 and 1 more]; EXOC3 (IntAct/BioGRID/HPRD) [PMID 9655500, 12687004, 12738960, 19889837, 22939629, 26344197 and 4 more]; EXOC3L1 (BioGRID) [PMID 33961781]; EXOC3L2 (BioGRID) [PMID 21566143]; EXOC5 (IntAct/BioGRID/HPRD) [PMID 9655500, 14525976, 22939629, 23037926, 26344197, 27173435 and 1 more]; EXOC6 (IntAct/BioGRID) [PMID 25594178, 26344197, 27173435, 28514442, 33961781, 35831314]; EXOC6B (IntAct/BioGRID) [PMID 27173435, 33961781]; EXOC7 (IntAct/DIP/BioGRID/HPRD) [PMID 9655500, 12544826, 12687004, 12738960, 21241894, 22939629 and 4 more]; EXOC8 (IntAct/BioGRID/HPRD) [PMID 9655500, 21241894, 22939629, 26344197, 27173435, 28514442 and 2 more]; FBXW7 (BioGRID) [PMID 33658012]; FGFR1 (IntAct/BioGRID) [PMID 35384245]; FHIP2B (IntAct) [PMID 34882091]; GFAP (BioGRID) [PMID 34079125]; GGA1 (IntAct/BioGRID) [PMID 28514442, 33961781]; GJA1 (BioGRID) [PMID 34079125]; GOLGA1 (IntAct/BioGRID) [PMID 32296183]; GPR17 (BioGRID) [PMID 33961781]; GPR182 (BioGRID) [PMID 33961781]; GRIN2B (BioGRID/HPRD) [PMID 12738960].
EXOC4 interacts with GTF2E2 (BioGRID) [PMID 17643375]; H2AC4 (BioGRID) [PMID 27248496]; H2AC8 (BioGRID) [PMID 27248496]; H4C1 (BioGRID) [PMID 27248496]; H4C11 (BioGRID) [PMID 27248496]; H4C12 (BioGRID) [PMID 27248496]; H4C13 (BioGRID) [PMID 27248496]; H4C14 (BioGRID) [PMID 27248496]; H4C15 (BioGRID) [PMID 27248496]; H4C16 (BioGRID) [PMID 27248496]; H4C2 (BioGRID) [PMID 27248496]; H4C3 (BioGRID) [PMID 27248496]; H4C4 (BioGRID) [PMID 27248496]; H4C5 (BioGRID) [PMID 27248496]; H4C6 (BioGRID) [PMID 27248496]; H4C8 (BioGRID) [PMID 27248496]; H4C9 (BioGRID) [PMID 27248496]; HAUS1 (BioGRID) [PMID 24981860]; HAUS3 (BioGRID) [PMID 24981860]; HAUS4 (BioGRID) [PMID 24981860]; HAUS5 (BioGRID) [PMID 24981860]; HAUS6 (BioGRID) [PMID 24981860]; HAUS7 (BioGRID) [PMID 24981860]; HAUS8 (IntAct/BioGRID) [PMID 24981860]; HDAC1 (BioGRID) [PMID 34709266].
EXOC4 interacts with HECTD1 (BioGRID) [PMID 33711283]; HNF4A (BIND) [PMID 14988562]; HNRNPH1 (BioGRID) [PMID 26760575]; HNRNPL (BioGRID) [PMID 28611215]; HOOK2 (IntAct) [PMID 34882091]; IFITM1 (BioGRID) [PMID 34709727]; IFITM3 (BioGRID) [PMID 34709727]; IKBIP (IntAct/BioGRID) [PMID 28514442]; IL1R2 (IntAct/BioGRID) [PMID 28514442, 33961781]; IMPDH2 (BioGRID) [PMID 34079125]; ING1 (IntAct/BioGRID) [PMID 32296183]; INSYN1 (BioGRID) [PMID 33961781]; IQCB1 (IntAct/BioGRID) [PMID 21565611, 27173435]; IQCJ-SCHIP1 (BioGRID) [PMID 33961781]; JUN (IntAct) [PMID 25609649]; KDM1A (BioGRID) [PMID 34709266]; KRAS (IntAct/BioGRID) [PMID 30194290]; KRT19 (BioGRID) [PMID 34079125]; KRT222 (BioGRID) [PMID 33961781]; KRT27 (BioGRID) [PMID 33961781]; KRT38 (BioGRID) [PMID 33961781]; KRT81 (BioGRID) [PMID 33961781]; KRT83 (BioGRID) [PMID 33961781]; KRT86 (BioGRID) [PMID 33961781]; KXD1 (BioGRID) [PMID 33961781].
EXOC4 interacts with LAMTOR1 (BioGRID) [PMID 34079125]; LAPTM4B (IntAct) [PMID 25594178]; LCK (BioGRID) [PMID 34079125]; LMBR1L (BioGRID) [PMID 31073040]; MAGEL2 (BioGRID) [PMID 34265304]; MAPRE3 (BioGRID) [PMID 34079125]; MAPT (IntAct) [PMID 35063084]; MBD3 (IntAct/BioGRID) [PMID 32296183]; MED29 (IntAct) [PMID 15175163]; MED4 (IntAct/BioGRID) [PMID 25281560]; MTM1 (IntAct/DIP) [PMID 26760201]; MTMR4 (BioGRID) [PMID 27432908]; MYC (IntAct/BioGRID) [PMID 17353931, 29467282]; MYO5A (BioGRID) [PMID 22172676]; NDC80 (BioGRID) [PMID 34079125]; NDN (IntAct) [PMID 32529326]; NFKB1 (IntAct/BioGRID) [PMID 35140242]; NFKBIB (IntAct) [PMID 14743216]; NIN (BioGRID) [PMID 28718761]; NRAS (IntAct/BioGRID) [PMID 30194290]; NTRK1 (BioGRID) [PMID 25921289]; ODF2 (IntAct/BioGRID) [PMID 26638075]; OFD1 (IntAct/BioGRID) [PMID 26638075]; P2RY6 (IntAct/BioGRID) [PMID 30833792]; PCM1 (IntAct/BioGRID) [PMID 26638075].
EXOC4 interacts with PCNA (IntAct) [PMID 26030842]; PDS5B (BioGRID) [PMID 35831314]; PEX14 (BioGRID) [PMID 34079125]; PHF21A (BioGRID) [PMID 34709266]; PLEKHA4 (BioGRID) [PMID 31091453]; POC1B (BioGRID) [PMID 33961781]; PRG4 (HPRD) [PMID 9655500, 14525976]; PRKN (BioGRID) [PMID 35256949, 35509820]; PRPH (BioGRID) [PMID 34079125]; RAB11A (BioGRID) [PMID 34079125, 37232246]; RAB4A (BioGRID) [PMID 34079125]; RABEP1 (IntAct/BioGRID) [PMID 27173435]; RABEP2 (IntAct/BioGRID) [PMID 27173435, 33961781]; RALA (HPRD) [PMID 11406615]; RALB (IntAct/BioGRID) [PMID 27173435]; RCOR1 (BioGRID) [PMID 34709266]; RET (BioGRID) [PMID 26638075]; RHOT2 (BioGRID) [PMID 32877691]; RNF4 (BioGRID) [PMID 29180619]; RNF43 (BioGRID) [PMID 34702444]; RPA1 (BioGRID) [PMID 35831314]; RPA3 (BioGRID) [PMID 35831314]; RRAS2 (BioGRID) [PMID 35271311]; SCHIP1 (BioGRID) [PMID 33961781]; SCLT1 (IntAct/BioGRID) [PMID 26638075].
EXOC4 interacts with SEPTIN2 (HPRD) [PMID 9655500, 12544826]; SEPTIN4 (HPRD) [PMID 12544826]; SEPTIN5 (HPRD) [PMID 9655500]; SEPTIN6 (HPRD) [PMID 12544826]; SEPTIN7 (HPRD) [PMID 9655500]; SETDB1 (IntAct/BioGRID) [PMID 26186194, 28514442, 33961781]; SH2D3C (IntAct/BioGRID) [PMID 31980649]; SIKE1 (BioGRID) [PMID 33961781]; SLC7A6 (BioGRID) [PMID 35271311]; SMARCE1 (IntAct/BioGRID) [PMID 32296183]; SNAP29 (IntAct/BioGRID) [PMID 26186194, 27173435, 28514442, 33961781]; SNW1 (IntAct/BioGRID) [PMID 20467437]; SNX27 (BioGRID) [PMID 34315543]; SPAG9 (IntAct) [PMID 25244576]; SPZ1 (IntAct/BioGRID) [PMID 35140242]; SQSTM1 (BioGRID) [PMID 34079125]; STAU1 (BioGRID) [PMID 36232890]; STIP1 (BioGRID) [PMID 33239621]; STX11 (IntAct/BioGRID) [PMID 28514442, 33961781]; STX6 (BioGRID) [PMID 34079125]; STX7 (BioGRID) [PMID 34079125]; SYCE3 (BioGRID) [PMID 33961781]; TCTE1 (IntAct) [PMID 26638075]; TDG (BioGRID) [PMID 35831314]; TFRC (BioGRID) [PMID 34709727].
EXOC4 interacts with TIPARP (BioGRID) [PMID 35439318]; TMEM17 (IntAct/BioGRID) [PMID 26638075]; TMPRSS11B (BioGRID) [PMID 34709727]; TMPRSS4 (BioGRID) [PMID 34709727]; TOP3B (BioGRID) [PMID 34709727]; TP53BP1 (BioGRID) [PMID 26283729]; TPM1 (IntAct/BioGRID) [PMID 26186194, 28514442, 33961781]; TPM3 (BioGRID) [PMID 33961781]; TRIM25 (BioGRID) [PMID 29117863]; TRIM28 (BioGRID) [PMID 29955894]; TRIM5 (BioGRID) [PMID 35831314]; TRIM56 (BioGRID) [PMID 35831314]; TRIM67 (BioGRID) [PMID 36215168]; TTC3 (IntAct) [PMID 35914814]; TUBG1 (HPRD) [PMID 12544826]; UNC93B1 (IntAct/BioGRID) [PMID 30833792]; VIRMA (BioGRID) [PMID 29507755]; VPS51 (IntAct/BioGRID) [PMID 27173435]; WASHC1 (IntAct) [PMID 24344185]; WEE2-AS1 (BioGRID) [PMID 36168628]; WHAMMP3 (BioGRID) [PMID 33961781]; YWHAG (IntAct/BioGRID) [PMID 36931259]; YWHAH (IntAct/BioGRID) [PMID 36931259]; ZNF384 (BioGRID) [PMID 35831314]; ZRANB1 (BioGRID) [PMID 35944360].
EXOC4 is in a complex with EXOC1 (IntAct/CORUM) [PMID 11493706, 14681455, 22420621, 25964651, 26240175]; EXOC2 (IntAct/CORUM) [PMID 11493706, 14681455, 22420621, 25964651, 26240175]; EXOC3 (IntAct/CORUM) [PMID 11493706, 14681455, 22420621, 25964651, 26240175]; EXOC5 (IntAct/CORUM) [PMID 11493706, 14681455, 22420621, 25964651, 26240175]; EXOC6 (IntAct/CORUM) [PMID 11493706, 14681455, 22420621, 25964651, 26240175]; EXOC6B (IntAct) [PMID 14681455, 22420621, 26240175]; EXOC7 (IntAct/CORUM) [PMID 11493706, 14681455, 22420621, 25964651, 26240175]; EXOC8 (IntAct/CORUM) [PMID 11493706, 14681455, 22420621, 25964651, 26240175].